# PMC7544739 F2

Organism: Homo sapiens
Source: Enrichr library PFOCR Pathways 2023
Set type: genes read from a pathway figure of a published paper
Resource: https://pfocr.wikipathways.org/

Genes (14):
TRAF6, MYD88, SKI, TLR3, TBK1, GAS6, TRAF3, IRF7, IRF3, MAL, TLR4, JAK2, SOCS1, SOCS3

Study: PMC7544739
